Organism: Homo sapiens
Source: Harmonizome dataset COSMIC Cell Line Gene CNV Profiles
Set type: cell line
Association: gene-cell line associations by copy number variation of gene across cell lines
Measurement: copy number variation by microarray

Low copy number (8):
ZNF280B, ZNF280A, PRAME, LOC648691, POM121L1P, GGTLC2, BCR, MIR650

Set: SUP-B8
cell line derived from haematopoietic_and_lymphoid_tissue (Catalogue of Somatic Mutations In Cancer)
